Organism: Dictyostelium discoideum
Source: Gene Ontology annotations
Aspect: molecular function
Evidence codes: IBA biological aspect of ancestor; IDA direct assay

Genes annotated directly (1):
- DDB_G0292448 (hypothetical protein): enables, IDA PMID:32609816; IBA

GO term: tRNA (5-carboxymethyluridine(34)-5-O)-methyltransferase activity
Catalysis of the reaction: 5-(carboxymethyl)uridine34 in tRNA + S-adenosyl-L-methionine = 5-(2-methoxy-2-oxoethyl)uridine34 in tRNA + S-adenosyl-L-homocysteine. The methylation occurs on the modified base.
Identifier: GO:0106335
Parent terms: is a tRNA (uridine) methyltransferase activity
